Organism: Xenopus tropicalis
Source: Gene Ontology annotations
Aspect: biological process
Evidence codes: IBA biological aspect of ancestor; IEA electronic annotation

Genes annotated directly (1):
- chrna6 (cholinergic receptor, nicotinic alpha 6): acts upstream of or within, IEA | involved in, IBA

Genes annotated directly: involved in, IBA (18):
chrnb3 chrna7 chrna5 slc5a7 LOC101732933 LOC100487782 chrna9 chrng chrnb4 chrna10 chrnb2 chrnd chrne chrna4 rapsn ric3 chrnb1 chrna1

GO term: synaptic transmission, cholinergic
The vesicular release of acetylcholine from a presynapse, across a chemical synapse, the subsequent activation of dopamine receptors at the postsynapse of a target cell (neuron, muscle, or secretory cell) and the effects of this activation on the postsynaptic membrane potential and ionic composition of the postsynaptic cytosol. This process encompasses both spontaneous and evoked release of neurotransmitter and all parts of synaptic vesicle exocytosis. Evoked transmission starts with the arrival of an action potential at the presynapse.
Identifier: GO:0007271
Synonyms: cholinergic synaptic transmission
Parent terms: is a chemical synaptic transmission
